Organism: Caenorhabditis elegans
Source: Alliance of Genome Resources curated wild-type expression

Genes expressed here (34):
- apr-1 (Adenomatous polyposis coli protein;Adenomatous polyposis coli protein-related protein 1): (Nematoda Life Stage, immunohistochemistry) PMID:10766743
- ceh-20 (Homeobox protein ceh-20): (Nematoda Life Stage, in situ reporter) PMID:15750187
- cul-2 (Cullin-2): (Nematoda Life Stage, immunohistochemistry) PMID:10587644
- cye-1 (G1/S-specific cyclin-E): (Nematoda Life Stage, immunohistochemistry) PMID:12606285
- daf-12 (Nuclear hormone receptor HR3;Nuclear hormone receptor family member daf-12): (Nematoda Life Stage, in situ reporter) PMID:10859169
- daf-3 (Smad protein daf-3): (Nematoda Life Stage, in situ reporter) PMID:9334330
- dpy-19 (C-mannosyltransferase dpy-19): (Nematoda Life Stage, in situ reporter) PMID:11023868
- dpy-7 (Cuticle collagen dpy-7): (Nematoda Life Stage, in situ reporter) PMID:9121480
- egl-18 (Putative transcription factor egl-18): (Nematoda Life Stage, in situ reporter) PMID:14975731
- elt-3 (Transcription factor elt-3): (Nematoda Life Stage, immunohistochemistry) PMID:10191044
- ets-4 (Transcription factor ets-4): (Nematoda Life Stage, in situ reporter) PMID:11175356
- hbl-1 (C2H2-type domain-containing protein;Hunchback-like protein): (Nematoda Life Stage, in situ reporter) PMID:12737800; (Nematoda Life Stage, in situ reporter) PMID:9917360
- hlh-3 (Helix-loop-helix protein 3): (Nematoda Life Stage, in situ reporter) PMID:18586090
- let-502 (Rho-associated protein kinase let-502): (Nematoda Life Stage, in situ reporter) PMID:10208747
- let-70 (Ubiquitin-conjugating enzyme E2 2): (Nematoda Life Stage, in situ reporter) PMID:8670823
- lin-14 (Protein lin-14): (Nematoda Life Stage, immunohistochemistry) PMID:1916265; (Nematoda Life Stage, immunohistochemistry) PMID:2922060
- lin-39 (Homeobox protein lin-39): (Nematoda Life Stage, in situ reporter) PMID:16412617
- lpr-1 (Lipocalin domain-containing protein;Lipocln_cytosolic_FA-bd_dom domain-containing protein): (Nematoda Life Stage, in situ reporter) PMID:19269285
- mel-11 (cGMP-dependent protein kinase interacting domain-containing protein): (Nematoda Life Stage, in situ reporter) PMID:10208747
- nhr-25 (Nuclear hormone receptor family member nhr-25): (Nematoda Life Stage, in situ reporter) PMID:10772806
- nhr-40 (Nuclear hormone receptor family member nhr-40): (Nematoda Life Stage, in situ reporter) PMID:16920335
- nos-2 (Nanos-type domain-containing protein): (Nematoda Life Stage, immunohistochemistry) PMID:10518502
- plx-1 (Sema domain-containing protein): (Nematoda Life Stage, in situ reporter) PMID:11959816
- pos-1 (RNA-binding protein pos-1): (Nematoda Life Stage, RNA in situ) PMID:9834181; (Nematoda Life Stage, immunohistochemistry) PMID:9834181
- psa-3 (Transcriptional coregulator psa-3): (Nematoda Life Stage, in situ reporter) PMID:16824957
- qua-1 (Protein qua-1): (Nematoda Life Stage, in situ reporter) PMID:16502424
- ref-2 (Zinc finger transcription factor ref-2): (Nematoda Life Stage, immunohistochemistry) PMID:12091304; (Nematoda Life Stage, in situ reporter) PMID:23586691; 1 more
- unc-40 (Netrin receptor unc-40): (Nematoda Life Stage, in situ reporter) PMID:8861903
- unc-6 (Netrin unc-6): (Nematoda Life Stage, in situ reporter) PMID:8562088; (Nematoda Life Stage, in situ reporter) PMID:20382828
- unc-73 (CRAL-TRIO domain-containing protein;DH domain-containing protein;Rho guanine nucleotide exchange factor 26;Triple functional domain protein): (Nematoda Life Stage, in situ reporter) PMID:16140983; (Nematoda Life Stage, in situ reporter) PMID:9529254
- unc-83 (KASH domain-containing protein;Nuclear migration protein unc-83): (Nematoda Life Stage, immunohistochemistry) PMID:11748140
- vab-15 (Homeobox protein vab-15): (Nematoda Life Stage, in situ reporter) PMID:11333230
- wrt-8 (Warthog protein 8 N-product): (Nematoda Life Stage, in situ reporter) PMID:10523520
- xnd-1 (X chromosome NonDisjunction factor): (all stages Ce, immunohistochemistry) PMID:26395476

Structure: P4
The fourth (count from anterior-most) of twelve postembryonic blast cells for ventral cord motorneurons, ventral hypodermis, vulva, male preanal ganglion; ventral hypodermis in L1.
Identifier: WBbt:0006773
Parent terms: is a ventral cord blast cell
